Organism: Homo sapiens
Source: Enrichr library lncHUB lncRNA Co-Expression
Set type: genes whose expression correlates most with the named gene across public RNA-seq samples
Resource: https://amp.pharm.mssm.edu/lnchub/

Genes (100):
- EMC10 (ER membrane protein complex subunit 10)
- PPP2R1A (protein phosphatase 2 scaffold subunit Aalpha)
- ZBTB48 (zinc finger and BTB domain containing 48)
- ZNF211 (zinc finger protein 211)
- SUGP1 (SURP and G-patch domain containing 1)
- ZNF530 (zinc finger protein 530)
- SMIM10L2A (small integral membrane protein 10 like 2A)
- BRICD5 (BRICHOS domain containing 5)
- MZF1 (myeloid zinc finger 1)
- MED25 (mediator complex subunit 25)
- ZNF133 (zinc finger protein 133)
- FLYWCH2 (FLYWCH family member 2)
- IRF3 (interferon regulatory factor 3)
- LMBR1L (limb development membrane protein 1 like)
- PRKACA (protein kinase cAMP-activated catalytic subunit alpha)
- ZSCAN9 (zinc finger and SCAN domain containing 9)
- NPIPA8 (nuclear pore complex interacting protein family member A8)
- PPP5C (protein phosphatase 5 catalytic subunit)
- WHRN (whirlin)
- STAR (steroidogenic acute regulatory protein)
- TBC1D17 (TBC1 domain family member 17)
- ANKDD1A (ankyrin repeat and death domain containing 1A)
- ZNF160 (zinc finger protein 160)
- NPIPA9 (nuclear pore complex interacting protein family member A9)
- ZNF667 (zinc finger protein 667)
- CCDC157 (coiled-coil domain containing 157)
- ZNF497 (zinc finger protein 497)
- ZNF836 (zinc finger protein 836)
- SCAF1 (SR-related CTD associated factor 1)
- ZNF10 (zinc finger protein 10)
- DMAP1 (DNA methyltransferase 1 associated protein 1)
- PRPF31 (pre-mRNA processing factor 31)
- DPH7 (diphthamide biosynthesis 7)
- INTS11 (integrator complex subunit 11)
- CDRT4 (CMT1A duplicated region transcript 4)
- MAMSTR (MEF2 activating motif and SAP domain containing transcriptional regulator)
- AAAS (aladin WD repeat nucleoporin)
- ZNF226 (zinc finger protein 226)
- PRMT1 (protein arginine methyltransferase 1)
- KLHDC8B (kelch domain containing 8B)
- DDX39B (DExD-box helicase 39B)
- ZNF419 (zinc finger protein 419)
- IQCC (IQ motif containing C)
- FIZ1 (FLT3 interacting zinc finger 1)
- ING2 (inhibitor of growth family member 2)
- FDXR (ferredoxin reductase)
- PABPN1 (poly(A) binding protein nuclear 1)
- CYTH2 (cytohesin 2)
- RUVBL2 (RuvB like AAA ATPase 2)
- ATP6V1G2-DDX39B (ATP6V1G2-DDX39B readthrough (NMD candidate))
- NPIPA7 (nuclear pore complex interacting protein family member A7)
- ZNF324 (zinc finger protein 324)
- MGARP (mitochondria localized glutamic acid rich protein)
- ZNF606 (zinc finger protein 606)
- SPACA6 (sperm acrosome associated 6)
- DBP (D-box binding PAR bZIP transcription factor)
- ATXN7L2 (ataxin 7 like 2)
- C3orf62 (chromosome 3 open reading frame 62)
- MIGA2 (mitoguardin 2)
- DHX34 (DExH-box helicase 34)
- ZNF547 (zinc finger protein 547)
- UBE2M (ubiquitin conjugating enzyme E2 M)
- ACIN1 (apoptotic chromatin condensation inducer 1)
- NPIPA5 (nuclear pore complex interacting protein family member A5)
- PNKP (polynucleotide kinase 3'-phosphatase)
- PIH1D1 (PIH1 domain containing 1)
- AP2A1 (adaptor related protein complex 2 subunit alpha 1)
- KMT5C (lysine methyltransferase 5C)
- MBOAT7 (membrane bound acylglycerophosphatidylinositol O-acyltransferase MBOAT7)
- XRCC1 (X-ray repair cross complementing 1)
- NPIPA2 (nuclear pore complex interacting protein family member A2)
- AGAP6 (ArfGAP with GTPase domain, ankyrin repeat and PH domain 6)
- CLK2 (CDC like kinase 2)
- U2AF1L4 (U2 small nuclear RNA auxiliary factor 1 like 4)
- STK36 (serine/threonine kinase 36)
- FBF1 (Fas binding factor 1)
- NPIPA3 (nuclear pore complex interacting protein family member A3)
- AKAP8L (A-kinase anchoring protein 8 like)
- CNOT3 (CCR4-NOT transcription complex subunit 3)
- ZNF76 (zinc finger protein 76)
- AMHR2 (anti-Mullerian hormone receptor type 2)
- STRN4 (striatin 4)
- ZNF446 (zinc finger protein 446)
- LENG1 (leukocyte receptor cluster member 1)
- NAA40 (N-alpha-acetyltransferase 40, NatD catalytic subunit)
- PHKG2 (phosphorylase kinase catalytic subunit gamma 2)
- SNRNP70 (small nuclear ribonucleoprotein U1 subunit 70)
- HDAC8 (histone deacetylase 8)
- PORCN (porcupine O-acyltransferase)
- EPOR (erythropoietin receptor)
- CCNL2 (cyclin L2)
- TSEN34 (tRNA splicing endonuclease subunit 34)
- NR5A1 (nuclear receptor subfamily 5 group A member 1)
- FUZ (fuzzy planar cell polarity protein)
- PTOV1 (PTOV1 extended AT-hook containing adaptor protein)
- E4F1 (E4F transcription factor 1)
- CLASRP (CLK4 associating serine/arginine rich protein)
- CLBA1 (clathrin binding box of aftiphilin containing 1)
- PRPF40B (pre-mRNA processing factor 40B)
- ZNF224 (zinc finger protein 224)

Set: PTOV1-AS1
